Disease: Leber congenital amaurosis 6
Species: Danio rerio
Database: Alliance of Genome Resources disease annotations
Description: A Leber congenital amaurosis that is characterized by early photophobia, hypermetropia less than +7 diopters, and visual acuity in the range of 20/400 to count fingers and has material basis in mutation in the RPGRIP1 gene on chromosome 14q11.
Identifier: DOID:0110329
Synonyms: LCA6
Parent terms: is a autosomal recessive disease; is a Leber congenital amaurosis
Evidence codes: IEA electronic annotation

Associated genes (1):
- rpgrip1 (RPGR interacting protein 1): implicated via orthology, IEA based on RPGRIP1 (Hsa), Rpgrip1 (Mmu)
